Organism: Homo sapiens
Source: Probes & Drugs

Targets (5):
- SLC6A4 (solute carrier family 6 member 4): biochemical pActivity 7.82
- KCNH2 (potassium voltage-gated channel subfamily H member 2): cellular pActivity 5.05
- SLC6A2 (solute carrier family 6 member 2): biochemical pActivity 8.15
- SLC6A3 (solute carrier family 6 member 3): biochemical pActivity 7.1
- CYP2D6 (cytochrome P450 family 2 subfamily D member 6 (gene/pseudogene)): biochemical pActivity 7.0

Compound: PD182380
